microRNA set: positive regulation of ATP metabolic process (GO:1903580)
Species: Homo sapiens
Database: miEAA, GO Annotations indirect mature

microRNAs (10):
- hsa-miR-124-3p
- hsa-miR-4252
- hsa-miR-186-5p
- hsa-miR-7852-3p
- hsa-miR-484
- hsa-miR-19b-3p
- hsa-miR-942-3p
- hsa-miR-449b-3p
- hsa-miR-19a-3p
- hsa-miR-4662a-5p
